# protein deacetylation

Organism: Homo sapiens
Source: Harmonizome dataset GO Biological Process Annotations 2025
Set type: biological process
Association: gene-biological process associations from curated gene annotations
Measurement: association by literature curation

The removal of an acetyl group from a protein amino acid. An acetyl group is CH3CO-, derived from acetic [ethanoic] acid. (Gene Ontology, GO_0006476)

Genes (14):
- FLNA (filamin A)
- HDAC1 (histone deacetylase 1)
- HDAC3 (histone deacetylase 3)
- HDAC4 (histone deacetylase 4)
- HDAC6 (histone deacetylase 6)
- HDAC7 (histone deacetylase 7)
- HDAC9 (histone deacetylase 9)
- SIRT1 (sirtuin 1)
- SIRT2 (sirtuin 2)
- SIRT3 (sirtuin 3)
- SIRT4 (sirtuin 4)
- SIRT5 (sirtuin 5)
- SIRT6 (sirtuin 6)
- SIRT7 (sirtuin 7)

Link: http://amigo.geneontology.org/amigo/term/GO:0006476
